# negative regulation of spontaneous neurotransmitter secretion

Organism: Mus musculus
Source: Gene Ontology annotations
Aspect: biological process
Evidence codes: IEA electronic annotation; ISO sequence orthology

Any process that stops, prevents or reduces the frequency, rate or extent of spontaneous neurotransmitter secretion.

Genes annotated directly (2):
- Ppp1r9a (protein phosphatase 1, regulatory subunit 9A): involved in, ISO
- Prkn (parkin RBR E3 ubiquitin protein ligase): involved in, IEA; ISO

Identifier: GO:1904049
Synonyms: down regulation of spontaneous neurotransmitter secretion; down regulation of stimulus-independent neurotransmitter secretion; down-regulation of spontaneous neurotransmitter secretion; down-regulation of stimulus-independent neurotransmitter secretion; downregulation of spontaneous neurotransmitter secretion; downregulation of stimulus-independent neurotransmitter secretion
Parent terms: is a negative regulation of neurotransmitter secretion; is a regulation of spontaneous neurotransmitter secretion
Regulates: negatively regulates spontaneous neurotransmitter secretion
